Organism: Homo sapiens
Source: Enrichr library Rummagene transcription factors
Set type: gene sets mined from supplementary tables of open-access papers
Resource: https://rummagene.com/

Genes (10):
ITPR2, CALML3, CACNB4, EDNRA, PLA2G12A, CALM2, PNLIPRP2, MET, ILK, PLA2G5

Gene list: PMC3102637-1471-2105-12-99-S2.XLSX-11 Sigpathways In AA P 0 001-Unnamed 68 TEAD1
Study: PMC3102637
